# P8.p(WBbt:0006896)

Organism: Caenorhabditis elegans
Source: WormEnrichr library Anatomic Associations WormBase 2018
Set type: genes associated with an anatomical structure

Genes (63):
- acds-10 (Acyl-CoA dehydrogenase family member 11)
- alg-1 (Protein argonaute-1)
- alx-1 (Apoptosis-linked gene 2-interacting protein X 1)
- apr-1 (Adenomatous polyposis coli protein;Adenomatous polyposis coli protein-related protein 1)
- atg-4.1 (Cysteine protease atg-4.1)
- bar-1 (Beta-catenin/armadillo-related protein 1)
- ceh-20 (Homeobox protein ceh-20)
- chw-1 (CHp/Wrch Rho-like protein homolog)
- cki-1 (Cyclin-dependent kinase inhibitor 1)
- cki-2 (Cyclin-dependent kinase inhibitor domain-containing protein)
- dab-1 (PID domain-containing protein)
- daf-12 (Nuclear hormone receptor HR3;Nuclear hormone receptor family member daf-12)
- ddb-1 (DNA damage-binding protein 1)
- dpy-22 (Mediator of RNA polymerase II transcription subunit 12)
- ect-2 (Protein ECT2)
- egl-17 (uncharacterized protein)
- egl-18 (Putative transcription factor egl-18)
- eor-1 (C2H2-type domain-containing protein;Zinc finger protein)
- eor-2 (EOR-2)
- eps-8 (SAM domain-containing protein;SH3 domain-containing protein)
- evl-20 (ADP-ribosylation factor-like protein 2)
- gon-14 (HAT C-terminal dimerization domain-containing protein)
- lag-2 (Protein lag-2)
- let-23 (Receptor tyrosine-protein kinase let-23;receptor protein-tyrosine kinase)
- let-418 (Protein let-418)
- let-502 (Rho-associated protein kinase let-502)
- let-60 (Ras protein let-60)
- let-765 (Protein strawberry notch homolog)
- lin-12 (lin-12/Notch intracellular domain)
- lin-17 (Frizzled-4)
- lin-25 (Protein lin-25)
- lin-31 (Protein lin-31)
- lin-35 (Retinoblastoma-like protein homolog lin-35)
- lin-36 (Protein lin-36)
- lin-39 (Homeobox protein lin-39)
- lin-53 (putative histone-binding protein lin-53)
- lip-1 (Dual specificity protein phosphatase lip-1)
- mab-5 (Homeobox protein mab-5)
- mir-84 (ncRNA)
- nhr-25 (Nuclear hormone receptor family member nhr-25)
- osm-11 (Notch ligand osm-11)
- plx-1 (Sema domain-containing protein)
- pry-1 (Axin-like protein pry-1)
- puf-8 (PUM-HD domain-containing protein)
- ref-2 (Zinc finger transcription factor ref-2)
- sel-1 (S5 DRBM domain-containing protein)
- sel-2 (Putative neurobeachin homolog)
- sel-8 (Protein lag-3)
- sem-4 (Spalt-like protein sem-4)
- sem-5 (Sex muscle abnormal protein 5)
- set-1 (Histone-lysine N-methyltransferase set-1;SET domain-containing protein)
- set-16 (PHD-type domain-containing protein)
- set-2 (Histone-lysine N-methyltransferase set-2)
- smo-1 (Small ubiquitin-related modifier)
- smp-1 (Sema domain-containing protein;Semaphorin-1A)
- sop-3 (Mediator complex subunit 1;Mediator of RNA polymerase II transcription subunit 1.1)
- sur-2 (Mediator of RNA polymerase II transcription subunit 23)
- sur-5 (Acetoacetyl-CoA synthetase)
- trr-1 (Transcription-associated protein 1)
- unc-62 (Homeobox protein unc-62)
- vav-1 (Protein vav;Protein vav-1)
- vrk-1 (Serine/threonine-protein kinase VRK1)
- wdr-5.1 (WD repeat-containing protein wdr-5.1)
